Organism: Homo sapiens
Source: ChEA3 tissue library, fibroblast
Content: genes co-expressed with the factor in samples of this tissue

Co-expressed genes (300):
SPACA4 CCT4P2 RP11-160N1.11 RP11-486O13.3 HOXD10 SOWAHD SLC8A2 BHLHE22 WDTC1 MED15P5 ALOX15 CRISPLD1 RP11-107C10.1 NT5C1A SV2B LTBP3 MINK1 CD81 CTD-2108O9.4 MMP17 PRIMA1 ULK1 RP11-386B13.1 RP11-537E18.1 TSC22D4
SLC22A3 RP5-1170D6.1 CH17-248H7.3 IGHV3-22 ABTB1 ART5 POU5F1P3 PPP6R1 SLC38A10 CIC MRC2 ZBTB7B SDF4 APCDD1 GJD3 GRINA TMEM259 AC254952.1 FBRS BET1P1 PLEKHM2 AKT1S1 FURIN ANAPC2 PSKH1
LY6E DCHS1 RIPOR1 NRCAM PFN1P6 SCAF1 CHPF CCN3 TBC1D9B ADAMTS9 ATN1 HCN2 AP2A1 NUCB1 MAN2B1 PLXNB2 CLCN7 LZTS2 PPP1R12C RXRA PPP1R9B DVL3 WIZ SORBS3 DMPK
ELFN1 PCDHGA12 CSNK1G2 CES1 LGMN ZNF865 MAST2 ANKRD63 CHST2 LMF2 TSSK5P ARHGAP23 WDR81 PIP5K1C ZER1 TOM1L2 GPR137 ARFGAP1 WNT11 HNRNPUL2-BSCL2 INPPL1 FBXW5 MARK2P9 RIN3 GNB2
CHRFAM7A RAB11FIP5 SDHCP2 ATP8B2 GIPC1 PLXND1 TMEM240 MEF2D HOXA11 RARG UBXN6 TNRC18 SRC CD248 LAMB2 TFE3 RAB11FIP3 CTDSP1 ATXN7L3 STIM1 USP20 GNAS ELF4 EML3 SYNDIG1
GPR153 PYGB FHIP2B OAF MFGE8 MMP2 MLLT1 NPR2 ZFAND3 ADAM15 TTYH3 BCL9L MOGS HIC1 PRKACA AGPAT1 ABCA2 MARVELD1 BAHCC1 CD177P1 KDM2A RAB1B NAGLU TBKBP1 CNTNAP1
SSBP4 TLE5 AL513122.2 SCYL1 MAP3K6 CHPF2 DLST ZDHHC8 CAMTA2 GSK3A KCNAB2 USF2 MXRA8 TCIRG1 NCOR2 MBTPS1 SLC4A2 SKI ATF6B KLF4 CSNK1D SEPTIN5 RAB5B MAP7D1 UPF1
CLPTM1 RAB5C MGAT1 DGKZ CD276 POLR2A SBNO2 HIRA TEX261 PIGZ PHF1 SYDE1 PFKL MASP1 PIEZO1 MID1IP1 NELFB MGAT4B SUSD3 TMEM184B CPEB1 TMEM250 FKBP10 TAOK2 ADGRA2
SEPTIN14P2 LAMP1 NADK RP11-578F21.10 FZR1 ARHGDIA HOXD4 ITPKC OSBPL5 EVI5L HTRA3 INF2 SRPRA SSH3 BAG6 ZSWIM8 NLGN2 PRRC2A TRIM8 BTBD2 CAPN1 RAI1 REPIN1 CNOT12 PTH1R
ZNF358 KLC2 CBX7 EMILIN1 MGRN1 PIK3R2 IRAK3 PYGO2 ATG2A CTDSP2 AP2A2 TESK1 ZNF777 ENTREP3 ADCY6 HDAC7 CHTF8 FKBP8 TGFB1 ABCD1 RNF224 SLC66A2 GPR107 LARP1P1 EPN1
TIMP2 PTPA EGFL6 SLC35E2B CSMD2 SEC24C CDIPT INTS1 PITPNM3 NFE2L1 HLA-DRB5 PPDPF EHBP1L1 NYNRIN POFUT2 KIRREL1 AC092013.1 PCDHGC3 CIZ1 ADAM33 ABR ADCY3 SREBF1 RAB3IL1 CTDNEP1
CERCAM PTMS TYK2 P3H3 ZC3H7B SEC16A FAM234A PLBD2 SCARF2 KIF7 CYB5R3 EXOC7 PRKCSH PNPLA6 CEP170B SAMD4B RP11-235P11.1 LRP10 CANT1 SH3GL1 RAPGEF1 DNAJB2 MARK4 CPSF1 MBOAT7

Transcription factor: HOXD12 (homeobox D12)
